Organism: Homo sapiens
Source: CellMarker 2.0
Tissue: Blood
Condition: Gastric Cancer (circulating)

Marker genes (1):
- EPCAM (epithelial cell adhesion molecule): experiment (PMID 28123556)

Cell type: Cancer cell, Blood, Gastric Cancer (circulating)
Cell Ontology: CL:0001064
Papers: Circulating tumor cells expressing cancer stem cell marker CD44 as a diagnostic biomarker in patients with gastric cancer. Oncology letters 2017 (PMID 28123556)
